# YMB-1-E

Organism: Homo sapiens
Source: Harmonizome dataset Klijn et al., Nat. Biotechnol., 2015 Cell Line Gene Expression Profiles
Set type: cell line
Association: gene-cell line associations by differential expression of gene across cell lines
Measurement: gene expression by RNA-seq

Human breast cancer cell line; established from a 55 year-old female. (BRENDA Tissue and Enzyme Source Ontology, BTO_0002583)

High expression (1389):
KREMEN2, C1orf35, GUK1, MRPL55, IARS2, SERHL, ABCA12, SLC9A5, TMEM134, CLSTN3, RUSC1, ADAM15, FOXH1, KIFC2, WDR26, LRRC45, EFNA3, PIAS3, CMTM4, SMA4, CORO1B, FER1L5, GREP1, TM7SF2, TRIM11,
DEGS1, NEIL1, JMJD4, S100A14, AKT1, CDC42SE1, UBR1, SLC39A11, C1orf53, DENND1B, SNAP47, IL17RC, PAQR4, SHOC2, RAC3, SLC25A1, NME3, MTX1, ESRP2, LOC100653061, STX6, SNRPGP15, LOC100130093, EXOC8, ZFYVE19,
SSH3, NECAB3, PSKH1, FCSK, SERHL2, LOC100506354, ZBTB7B, PXMP4, ODR4, TOMM20, GUSBP15, TMEM183A, ZNF687, SSPN, CCDC57, TMEM86A, NVL, MTR, DCST1, ARID4B, COG4, RAB3D, BAHD1, RRP7BP, DUS2,
FA2H, ARF1, RGL2, ASH1L, IL17RE, BAMBI, LOC100130987, DCXR, PI4KB, TEX19, CLMN, MUC1, LDAF1, PIP5K1A, HID1, GUCD1, SPOPL, SSPOP, LPCAT3, SFI1, FBXO28, RPS6KB2, NME4, LOC100505666, GGCT,
PRR14L, NAIP, KCNE2, AGAP2, SPTLC2, MTSS2, BNIPL, BROX, TMEM184A, PEX11B, PKMYT1, SMG7, CREB3L4, PELI3, SELENBP1, SLC26A11, ATN1, ANTKMT, REEP6, TCEA3, TMEM121, FH, PRODH, LINC00265, SCRN2,
PNPO, CERS2, PCP2, CRAT, RHPN1, MPHOSPH6, COG2, CASTOR1, ABCB9, PEX11A, FBXL8, MIR4701, DHTKD1, SPSB3, P4HTM, C2orf72, HACL2, RNASEL, RABEP2, EME2, SLC2A11, GPATCH2, HCN3, CBX2, TAF5L,
PDPK1, PDXDC1, PDCD4, FASN, RAB3GAP2, TOP6BL, FAM20B, PGAM2, RAD9A, EIF2AK1, POMT1, MST1P2, TRMT1L, LOC441124, GGPS1, CD46, GLUD2, SLC50A1, ATP6V0D1, ANKRD34A, EGF, ADCY6, JTB, ANKRD13D, NPDC1,
PPP1CA, SRPK3, PSMD4, ACBD3, LRRC37A3, RAB4A, MKNK2, RAB26, AP1G2, MLF2, SEC16A, TRPS1, IBA57, IRX5, DCST2, CIAO3, VAC14, SLC25A18, IDH2, TMEM132A, LRRC75B, ARFIP2, TNRC6C, TRIM3, LOC100132731,
CRACR2B, SLC35A1, ZNF692, PCAT6, ZNF467, DGCR6, RAB1B, YBX2, SYCP2, PYCR1, MAN1A2, EPN3, DNAJC17, APH1B, CSAD, PPP2R5A, STOX1, EXO1, ZBTB41, CARD14, ABCA3, TMCO4, CLN3, DNAJA4, KCTD3,
RELCH, CFAP410, WDR73, APOL4, TMEM205, ADPRHL1, TSNAX, BHLHE41, OSBPL5, FKBP4, SNX27, TMEM254-AS1, SLC33A2, FGFR4, ROGDI, CHP1, INPP5J, EPHA10, MINDY1, HEXD, MTMR3, CPNE3, MAFG-AS1, FOXP3, TBC1D30,
SYT12, AIP, EMP2, TNRC18, EFNA4, LRBA, RELL2, SPSB2, COX15, RAB11A, PPP1R16A, EEF1A2, LRRC23, CEL, PARD6A, ABCC11, TMEM62, PHB2, TJP3, TOM1L1, SULT1A1, GPR157, EDC4, ARL8A, SORD,
KICS2, TMEM191A, IBTK, PLXNA3, OSBPL7, ADAMTS13, OXLD1, TM9SF3, RAB29, NFATC3, ESPN, CAMSAP3, MARCHF9, GRHL1, ADGRV1, ZMIZ1, ABCC6, HSPA1L, ARHGAP39, RGL3, DUS1L, SLC35D4, RASGRF1, KLHL22, PEX6,
MIR555, ANO1, FAM219B, TSTD1, PLEKHF2, SELENOP, TPR, SLC26A6, ANO8, INTS3, TSNAXIP1, HEXIM2, LTAP1, REEP5, PRSS27, ALDH6A1, BPNT1, TMEM63B, WBP1, CCDC152, FAM120C, LGALS8, PLPP5, SPG11, LOC113230,
HSF4, PIK3R2, NHERF2, ACP2, C1orf56, CYB5A, KDM2A, ADAR, TTC39C, MIR4742, PAFAH2, CDK5RAP3, ZNF839, D2HGDH, NBEAL2, NHERF1, ALDH3B2, SMPD3, TSPAN9, PPP1R3D, PSMG3-AS1, ZBTB42, EIF4EBP2, CYB561, NUP133,
LOC100505942, SLC39A6, SF3B3, RCOR3, HPX, TSEN54, PLEKHG6, POLD4, UNC93B1, BDH1, CANT1, SPTBN2, PADI2, OSR2, SYNGR2, PRR15L, POLL, MYL5, AP1B1, PBX1, ERLIN2, NOXA1, ARID3C, RASD2, SNHG16,
KATNAL2, CACNB4, CTTN, FAM86C2P, PHKB, JMJD7-PLA2G4B, ADGRB2, HSPA1A, RHBDL3, AGAP2-AS1, CCDC159, DLG3, LDHD, MAST3, NENF, RBM6, UVSSA, GABBR1, IMPACT, GRINA, PIGQ, ZSWIM8, GGT1, CFD, TSPAN31,
CYFIP1, MAPK15, MIR3615, DARS2, MIR4680, GRIN1, VPS41, SECISBP2L, PPT1, KCTD18, BRF2, DDR1, KRABD3, EXD3, LYSMD1, LRSAM1, PLA2G4B, CCDC149, MIA3, SCRN1, SLC39A1, BRAT1, BLVRB, PTP4A2, KITLG,
ALG10B, TOR1AIP2, ADGRL1, IGSF3, HSBP1L1, TMEM25, MTERF2, OAT, TAOK2, ZSWIM8-AS1, HIBADH, CACNB3, CABIN1, GOLGA4, PIPSL, MAGI2, ZC3H11A, NOL3, MORC4, LEO1, EIF4ENIF1, LOC100289495, SETD7, LGALS8-AS1, SLC25A29,
VAMP1, NBPF12, ST6GALNAC2, SAMD10, BBIP1, VPS13D, KAT6B, SMIM22, OS9, CCDC78, CDH1, TEX264, MIR4691, RGS9BP, EIF3A, SCYL3, AKR7A3, CYBC1, STUB1, ARRDC1, BOLA1, TSLIG3C, CYB561D2, BCL3, CATSPERG,
LOC391322, SAMD11, LOC100507373, B3GALNT2, ALDH4A1, VTI1A, ENTREP3, TBX6, GRK2, PPIL2, ZNF385A, MTERF4, ASAP3, DNPEP, PIGN, FBXO24, GALNT6, SNX13, LOC100507670, ZDHHC1, CISH, SEMA3F, SH2B1, TSPAN13, CCT6B,
ATP6V1B1, RMDN3, C1orf198, EEF1AKMT3, SPINT1, NDUFS8, TMC6, LLGL2, PER2, ACOX1, GRID2IP, CDR2L, STX17-AS1, GPT, VMAC, SOX13, MPP3, TMEM254, ANGEL2, ENGASE, NECAP1, CEP350, LYPLAL1, TSFM, ALAD,
SCAMP4, KAT6A, ENKD1, WDR90, N4BP3, POLI, IDUA, JMJD7, RFX5, SULT1A2, THAP7, PYGO2, SERF2-C15ORF63, DGKQ, ACD, SERF2, NIPSNAP1, MAPK11, RNF208, UBE2Q1, ENSA, COP1, TTC13, ZBED6, RAB13,
CCDC183, CCDC126, TOP3B, FLYWCH2, RBP5, KAZALD1, ABCB10, SNAPIN, JPT2, RBAK, RALA, CSPG5, NUCKS1, ADIPOR1, DNASE1, STRA13, LOC155060, XYLT2, ZNF609, PDK3, ELAPOR1, CATIP, COPS7A, FECH, HIF1AN,
KDM5B, RNPEP, SUMF1, ELL3, CBX4, VPS13C, CCDC183-AS1, PROM2, NBPF10, SHTN1, NMRAL1, ZNF12, SMIM19, ETFDH, SH3YL1, CASZ1, EXOC7, NR1H3, CCSAP, GCHFR, ELMOD3, GFPT1, NOTCH2NLA, PKLR, CCDC125,
MIR4695, GRIP1, APH1A, WDR44, SYNE4, CNIH4, NDUFA10, STX17, CPE, EDEM3, RAB5C, B3GALT4, OPN3, CC2D1A, LARGE1, ZNF396, PDZD2, ZACN, PPIP5K1, FRS2, TGFB3, DAP3, MIR3620, SCD, CHD2,
ULK3, CALCOCO2, COMTD1, ERGIC1, SLC16A14, RHPN1-AS1, RHBDD3, GARNL3, LZTR1, CRYBG1, TEX9, ATP2A3, SETMAR, SCNN1D, LINC01176, MYO5B, KDELR2, DICER1-AS1, XBP1, LOC100652925, LINC00482, ATOSA, IQCE, ZNF497, PPP1R37,
FBRS, ZNF236, OAZ3, DNAH10, SMARCD2, IFT140, VPS45, NSD3, TFAP2A, ERBB2, LOC100507520, AVL9, PI4KA, SRD5A3, GATAD2B, CARNS1, KMO, PEX5, ALDOA, CCDC6, COMT, BCKDK, POFUT3, TOR1AIP1, CCDC47,
TARS2, CNNM4, SYAP1, PLPBP, H2AJ, SETDB1, DECR2, FBXW2, MANBA, DHRS1, SP6, MAPK1, ARNT, GALNT11, NUMA1, RAB11FIP1, IKBKB, AARS1, AVIL, PLPPR2, FOXJ2, CYP1B1, LOC100508782, A1BG, MT-CO1,
EIF2D, DBI, INO80B-WBP1, HMGXB4, ZNF862, LIMK2, FLAD1, LINC02878, SHARPIN, RGS11, ZNF436, RAB27B, LRRC14, RPS27, DUSP8, HSPA1B, SRP9, C9orf163, NANOS1, MYLK3, SPPL2A, LRRC24, LOC100128416, LSM1, SPRTN,
KCTD13, MRPL38, FBXO15, LOC100507419, MAPK3, MIR4728, H2BC18, TGFBR3L, ATP5IF1, TRIM46, SLC4A8, SCAP, ASH1L-AS1, CCS, ZFC3H1, KLRA1P, CEP126, TUG1, PLCH2, PRUNE1, LDLRAD1, RAB15, GPX4, MST1, CDC42BPA,
KIAA0232, MCCC2, PPP1R3F, RAB21, NPEPPS, ECH1, CFAP53, SPHAR, ZNRF2, C12orf57, LOC145837, PIK3R3, CHD4, CRIP1, ARHGEF16, METRN, SLC49A3, SEPHS2, DCP1B, SRRM2, MMP25, ABHD11, RHOV, DENND4B, HDHD5,
TBCD, STPG3, NFATC4, TNFRSF10C, BLOC1S2, SUFU, TNKS2-DT, GK5, CLTC, SLC35A3, CYP27B1, GOLGA7, DNASE1L2, KIAA0513, URB2, MIR4761, GABPB2, LOC390937, MON2, GAMT, PPP6R3, ASCC2, LOC284600, PHF8, RAB11FIP3,
RANBP10, USP5, CERS4, FSAF1, UQCRC2, GATA3, ABCB6, S100A16, TMEM198B, CENPT, ERMP1, GNPAT, NUBP2, COX19, IL17RA, CBX8, KMT5B, WDR31, LAMB2, TMEM225B, ATP6AP1, SLC44A2, AIFM3, TOB1, CIRBP,
ISOC1, ACTL10, DDX59, PPFIA1, RALGAPB, GNRHR2, CDC42EP4, RAB3IP, TBC1D24, ANK3, TP53I11, PLXNB1, TMEM175, RTL10, CCDC24, CPT2, PMVK, GNMT, PAQR6, H2AC11, CEMP1, RBL2, GPD1L, LOC692247, CNIH2,
RFNG, LMTK3, STPG3-AS1, SLC46A3, MARK4, LEMD3, ZNF629, TMEM64, KLHDC8B, ERI2, ATP5F1A, MICALL2, PRRT3, SYT7, MSTO2P, NDUFV1, GHITM, NICN1, ATG16L1, TESK1, PMS2, SMIM14, PPP1R15B, PDCD4-AS1, CAMK2B,
TMED3, INPP5A, DALRD3, VPS4B, DNAJA3, CASKIN1, HEATR1, FBXL15, TMEM9, HSD11B2, POLM, DPM3, RMND5B, BCAM, TM9SF2, FHIP2A, KIAA0319L, ARFGEF1, SDCCAG8, PLEKHH3, SLC26A1, ATP2C2, C16orf86, VPS9D1, PPP1R3B,
AMDHD2, HEXIM1, KLHDC9, UBAP2L, C18orf32, MRPL41, HGD, CERCAM, C9orf152, ZFTRAF1, TOR3A, LOC646471, LYPD3, VAC14-AS1, PDXDC2P, GBA1LP, PRMT7, TMEM150A, SNAP29, ASMTL, SLC23A3, CLCN2, TTC3, LOC100510710, SLAIN2,
OSBPL2, FTCDNL1, MT-ND6, AMH, AKAP1, ADIRF, ERMARD, HDLBP, ZC3H6, ISYNA1, EEF1AKMT2, SYNGR1, PHKG2, GOLGA2, DLX4, RNF123, YY1AP1, PTK6, GAK, HACD3, MRPL58, HMG20B, LINC00467, TEX2, MGC15705,
KMT5C, RHOB, DNAAF8, RHOT2, LOC100652894, SCAMP3, ADIRF-AS1, TFR2, NIPA1, MAGI3, SLC75A1, YIPF6, TBC1D10A, LOC390806, PLA2G12A, NFIB, RAB3A, YIPF1, CHKA, PHKA2, MINDY4, PBLD, CD160, SLC24A1, PFKFB1,
RNASE4, CC2D2B, SGSM3, BBOF1, CRTC2, NEK2, JMJD8, PILRB, BRWD3, DGCR2, SPATA2L, ATG4B, NUDT17, CCDC120, TSNAX-DISC1, TAF1L, LMNTD2, FHOD1, PPDPF, CA12, GSR, UBE2T, MTMR4, SLC16A13, SCIMP,
GBA1, AKTIP, GASK1B, ENTPD1, EPPK1, RBAK-RBAKDN, NDST2, GOLGA5, FYCO1, SYT15, PLCH1, ZFP90, TRIM45, P4HB, DBNDD1, SUN1, CASKIN2, HAGHL, RALGPS1, BOC, HAGH, LRRCC1, TMC4, MYO5C, TLE2,
IGHMBP2, SEMA4A, SLC29A2, HEMK1, RPUSD1, ZNF652, RHBDF1, PATZ1, MYADML2, INMT-MINDY4, SELENOW, DYRK4, CFAP119, CRNDE, ACACB, ECHDC2, IL17RB, MIR1282, TNK1, CARD9, LOC100506114, LASP1NB, SGPL1, ULK1, VPS13B,
HYPK, BDP1, CPEB3, UQCR10, GNB3, CYB5R1, UEVLD, PIP4K2C, NODAL, TMEM87A, LOC100506207, TTC28-AS1, TSC2, PIGO, C15orf62, MSTO1, NRBP2, ZNF263, AMZ2, PITPNM1, INKA2, DCAF10, MAPK9, MDM2, HOMER1,
PRKAB2, GFER, ZSCAN29, FBF1, FOXK2, ITPKB, RBM34, PSMB4, IDE, RNF187, GOLGB1, KIAA1671, GBF1, P3H3, TBCE, CCR10, SEPTIN9, NUDT16L1, MYORG, FBXL18, GOLGA2P7, ORMDL3, POGZ, SEZ6L2, SRRM2-AS1,
GATD3, CACNA2D2, METTL25B, CTSF, SLC35A2, NECTIN4, ARHGEF37, PPFIA3, RBM8A, MAPT, ASH2L, PHLDA3, NAA60, NOTCH3, ERVK13-1, C17orf58, PRR14, FMO5, FHIP1A, DYM, ACHE, COG6, ARV1, SUCLG2, TATDN3,
ESS2, LETM1, MARCHF2, ZNF710, ZFYVE21, ZNF24, ABHD15, DNAJB14, NOP2, ELMOD2, IFI30, SLC66A3, SGSH, PRRG2, MYLK4, GPAT4, CD164, MAP3K6, TMEM8B, ANKRD23, ATP8B1, MTCL2, ZDHHC24, TINCR, NOXO1,
DNASE2, LINC00674, CLGN, PRRC1, HHIPL2, ST6GALNAC4, EPS8L1, SPTSSA, MFSD6, DPP7, ARHGAP44, PCED1B, THAP11, ATP6V0C, AKR7L, PAK4, DDX28, ACOT1, WDR7, MPPE1, TONSL, HERC2P2, OBSL1, DOC2A, THBS3,
FAM47E, CLK3, TMC7, ERGIC2, DND1, TMED4, C20orf204, GP6, TIMM17A, SLC7A6, PLEKHA8, ABCC5, ZNF384, MFAP3L, PNPLA7, CYP2R1, ZNF688, ZNF672, MRPL9, ELMO3, B3GNT4, TMED2, ZMYND19, GSPT1, ARL1,
TPM3, SERINC4, LHX4, HDHD3, FAN1, RNU7-1, LINC02210, IQSEC1, PTPN6, CALM1, DOP1B, NPTN, GGA3, NAXD, MRPL51, SMARCA2, HOOK2, CDH3, PTPRS, BCKDHB, CRIP2, DLG5-AS1, EOLA1-DT, TOB1-AS1, NPTXR,
SARAF, B4GALNT3, TP53INP2, ZNF707, SMPD5, TMEM87B, AAGAB, STAP2, PRKAR1A, RAB25, ZNF500, SLC44A4, ABCA2, LOC100129484, ALDH9A1, ABLIM1, DNAJC27-AS1, PWWP2B, CSNK1D, PIGZ, APEH, CELSR1, PRXL2A, ABCA7, RPS6KC1,
LITAF, CDKN1A, POTEKP, PI4KAP1, CNOT2, RABL3, CNFN, FN3KRP, DGKE, SPIRE2, SNORD18C, AP2S1, CPT1A, WAPL, GNG13, TAFAZZIN, WHAMMP3, IQCH, SLC25A23, KCTD1, CD24, CES3, USP3, TBC1D10C, ELF3,
SETD3, MT-CO2, ADSS2, RNF103, SLC35E3, SLC30A9, TTF2, CAND1, IRF2BP2, CEBPA, PTPRCAP, BBS1, PGRMC1, IDNK, TUFM, SRGAP1, RPLP0P2, MTHFR, SCAND2P, PACSIN3, AIDA, RTBDN, NPB, ATG4D, SCARNA12,
COX18, NPFF, BLTP2, TPCN2, FLVCR1, ENPP1, KRTCAP2, TMEM79, SIDT1, EML5, GRIN3B, SAPCD2, XKR9, ETFA, MAGIX, VMO1, CHDH, NRIP2, FREY1, WFS1, FRAT1, PDE4C, CFAP45, RREB1, MRPL46,
EIF1AD, RECQL4, SMTN, LINC00957, NR2F1, ACBD4, ACAP3, LENG9, RECQL5, CACUL1, EPB41L5, KMT2C, TBC1D9B, ATP8A1, LZTS2, CDS1, PSD4, STN1, BRME1, STARD10, SEPTIN8, RETREG1, MCRIP2, SPECC1L, ANKRD9,
CPLX1, USP8, NDUFB10, ODAD1, CDAN1, SLC29A1, CEP170B, USP3-AS1, DNAJC1, FEM1B, SPIRE1, LOC440300, ZCCHC2, GNG4, DENND10, CMAS, ARFGEF3, PRDX3, LOC81691, CBY3, ZKSCAN1, LOC283038, THAP6, SYDE2, SLC4A5,
SEC23IP, FLJ37035, RNF213, E2F1, KBTBD7, VCF1, ANKRD31, ECHS1, LMF1, LPGAT1, ZNF747, MSRB1, NMRK1, METTL23

Low expression (227):
ANKAR, SMYD3, HDAC1, RSU1, TMEM131L, PSMD13, OSBPL9, POLR2G, YBX1, RWDD1, PPP1R15A, AK2, INTS4, NUS1, HSPBAP1, TRIT1, PRORSD1P, PHF5A, G3BP1, SPCS2P4, PPIE, SF3A3, MIR3605, AGPS, MED19,
SLC16A1-AS1, SELENOF, LOC100506136, PLEKHM3, MAGOH, ODC1, GPR19, ARID5A, CHID1, MROH7-TTC4, NPM3, NRAS, SDHAF3, UBE2E3, YOD1, MIR497HG, ZNF512, TMSB4X, TTC4, POLR2F, SLC16A1, MRPL48, CORO1C, HDAC2, FKBP1A,
RIC8A, ACTG1, CLP1, SERGEF, XRN2, SPATA31H1, USP2-AS1, BACC1, CDC14A, ARL2-SNX15, KLHL7, TALDO1, ACOT9, BAG2, AP2A2, DERL2, NANP, MACF1, LOC100131262, CAGE1, MTMR2, RBMXL1, ACSL4, FKBP1A-SDCBP2, CCDC34,
MTMR9LP, DCBLD1, EPC2, FBXL13, PRPF19, TARS1, CARINH, UTP11, TRDMT1, GDF11, LOC653739, HLA-A, SDHAF2, POLE4, EED, ZNRD2, UQCC1, ACER3, MTHFD1L, ADAM17, C1orf174, UBXN1, ZNF22-AS1, SCML1, PHC2,
NECAP2, MED8, RNY5, SZRD1, YARS1, LDAH, ETV5, GTPBP8, MERTK, CCDC86, USP33, HFE, PTER, MCIDAS, MTRFR, QDPR, LINC02693, RBM22, DUSP11, DBR1, HSD17B4, BCAS2, RPLP2, MED27, CZIB,
TMEM126B, GOPC, NOSIP, CRIPT, LOC100506127, ACADS, KLHL2, SIRAL1, DHX33, GANAB, ECHDC1, AKIRIN2, STAB2, EIF3I, NUP42, SSRP1, ZBTB12, SLC26A2, KTI12, CHCHD7, BICD1, COPS3, SNORA66, FAM24B-CUZD1, YBEY,
NT5DC3, TNFAIP3, SARNP, ADSL, VOPP1, SPCS2, MEN1, CPSF7, UPP1, PLEKHA4, EBNA1BP2, RNF220, HNRNPUL2, CHRAC1, SUPT3H, GPX1, HLA-H, SERPINF2, SLC6A6, ANKH, CHMP4A, RNH1, OSBPL8, SARS1, SPAG7,
SLC9A6, MAP3K20-AS1, FUBP1, DPYSL2, TRMT112, CMSS1, FOXRED1, CRLF3, PTBP2, MAP3K20, HIKESHI, WDR74, NXT1, ZNF484, RBM28, SH2B3, IFI35, ZSCAN5A, OVOL3, LOC100287290, REXO2, CWC27, FAU, U2AF1, LOC646626,
CCNDBP1, CCDC90B, ZKSCAN8, EIF2B3, ARL2, TMEM230, RBM7, SLFN5, GPNMB, PLPP1, PIP4P2, ASF1A, KATNA1, SHLD1, MIS12, NR2C1, EEF1G, PDIA6, AMPD1, SLC38A5, WTAP, DR1, RPF1, PAK1IP1, ZNF197,
ACRV1, CCDC28A
